Signature: Lung_Lam07_65genes
Species: Homo sapiens
Database: GeneSigDB
Description: Table 3. List of differentially expressed genes between primary lung adenocarcinomas with both CHRNA6 and CHRNB3 gene expression levels above mean level compared with lung cancers showing both CHRNA6 and CHRNB3 gene expression levels below mean level NOTE: Parametric P values referred to significance level in class prediction.
Tissue: Lung
Study organism: Human
Platform: Affymetrix human genome U133 (HG-U133A and HG-133B)
Source paper: PMID 17510389, Table31

Genes (64):
AC217773.1, ACOT2, APOC1, B3GALT4, BPIFA1, C11orf52, CCT7, CEBPA, CLEC7A, CLUL1, COMP, DCN, DOCK8, DPP4, DPT, EGFR, FBP1, FRY, FXR1, GGT1, GPNMB, GPR160, GSDMB, GUCD1, HLA-DQB1,
HLA-E, HMOX2, HNMT, HSD17B6, INSIG1, IRAG1, LDLRAD4, MACC1, MXI1, MYC, MYH11, NAA25, NDRG2, NME1-NME2, NUPR1, PAICS, PAPSS2, PFN2, PHYH, PIGR, PIK3IP1, PIP5K1B, PLN, PPFIBP2, RABGAP1L,
RNF128, SCUBE2, SFRP4, SGSM3, STC1, TINF2, TMEM125, TMEM51, TNFSF13, TOP1, TPM1, USP18, WDR12, ZC3HAV1L
